Organism: Homo sapiens
Source: MSigDB 2026.2.Hs, GO biological process

Members (58):
ANAPC15 AURKB AURKC BABAM2 BARD1 BIRC5 BRCA1 BRCA2 BRCC3 BRD4 CCAR2 CCNB1 CDCA8 CDK5RAP2 CRY1 CUL1 DUSP1 DYNC1H1 DYNC1I1 DYNC1I2 DYNC1LI1 DYNLL1 DYNLL2 DYNLRB1 DYNLRB2
DYNLT1 DYNLT3 ETAA1 FBXO4 FEM1B GEN1 INCENP KNL1 LCMT1 MAD1L1 MAD2L1 MAD2L1BP MAP3K20 NDC80 NEK1 PPP1R10 PRAP1 PRP4K RAD51 RBX1 RFWD3 RPA2 SKA1 SKA3 SKP1
TELO2 TPR TTI1 TTI2 USP44 WDR76 XRCC3 ZWINT

Gene set: GOBP_REGULATION_OF_CELL_CYCLE_CHECKPOINT
regulation of cell cycle checkpoint
Exact source: GO:1901976
